Organism: Homo sapiens
Source: DISEASES (Jensen lab), knowledge channel; confidence from 1 to 5

Genes annotated directly (3):
- GAMT (guanidinoacetate N-methyltransferase): confidence 5, MedlinePlus
- GATM (glycine amidinotransferase): confidence 5, MedlinePlus
- SLC6A8 (solute carrier family 6 member 8): confidence 5, MedlinePlus

Term: cerebral creatine deficiency syndrome
An amino acid metabolic disorder that is characterized by mental retardation, severe speech delay, behavioral abnormalities and seizures, has material basis in mutation in the creatine transporter gene on chromosome Xq28.
Identifier: DOID:0050798
Parent terms: is a syndrome; is a amino acid metabolic disorder
Child terms with annotated genes: AGAT deficiency (1); guanidinoacetate methyltransferase deficiency (1); cerebral creatine deficiency syndrome 1 (1)
